Gene list: SMAD 19615063 ChIP-ChIP OVARY Human
Species: Homo sapiens
Database: Enrichr library ChEA 2022
Study: PMID:19615063
Set type: target genes near binding peaks of a transcription factor in ChIP experiments
Resource: https://maayanlab.cloud/chea3/

Genes (100):
- STARD4 (StAR related lipid transfer domain containing 4)
- DDAH1 (dimethylarginine dimethylaminohydrolase 1)
- RGS7 (regulator of G protein signaling 7)
- PLXND1 (plexin D1)
- RUNX1T1 (RUNX1 partner transcriptional co-repressor 1)
- ZNF132 (zinc finger protein 132)
- BDNF (brain derived neurotrophic factor)
- ADORA2B (adenosine A2b receptor)
- EPSTI1 (epithelial stromal interaction 1)
- SMAD3 (SMAD family member 3)
- SEMA4B (semaphorin 4B)
- ABCA8 (ATP binding cassette subfamily A member 8)
- TM4SF1 (transmembrane 4 L six family member 1)
- TTC14 (tetratricopeptide repeat domain 14)
- MCL1 (MCL1 apoptosis regulator, BCL2 family member)
- KLF9 (KLF transcription factor 9)
- FBXO32 (F-box protein 32)
- RGS17 (regulator of G protein signaling 17)
- EMP1 (epithelial membrane protein 1)
- HIPK3 (homeodomain interacting protein kinase 3)
- LRCH1 (leucine rich repeats and calponin homology domain containing 1)
- RGS4 (regulator of G protein signaling 4)
- MSN (moesin)
- DNAJC6 (DnaJ heat shock protein family (Hsp40) member C6)
- LTBP2 (latent transforming growth factor beta binding protein 2)
- TBX3 (T-box transcription factor 3)
- FRAT1 (FRAT regulator of Wnt signaling pathway 1)
- THBD (thrombomodulin)
- PRR7 (proline rich 7, synaptic)
- ADAM19 (ADAM metallopeptidase domain 19)
- EPB41L4B (erythrocyte membrane protein band 4.1 like 4B)
- GPHN (gephyrin)
- AFG2B (AAA ATPase AFG2B)
- UGDH (UDP-glucose 6-dehydrogenase)
- GCNT2 (glucosaminyl (N-acetyl) transferase 2 (I blood group))
- UBE3C (ubiquitin protein ligase E3C)
- CASP8 (caspase 8)
- ENPP2 (ectonucleotide pyrophosphatase/phosphodiesterase 2)
- DKK1 (dickkopf Wnt signaling pathway inhibitor 1)
- TCF12 (transcription factor 12)
- FBXL14 (F-box and leucine rich repeat protein 14)
- DMBT1 (deleted in malignant brain tumors 1)
- APOL6 (apolipoprotein L6)
- TSLP (thymic stromal lymphopoietin)
- GTF2H2 (general transcription factor IIH subunit 2)
- IL7 (interleukin 7)
- PRDM1 (PR/SET domain 1)
- OAS1 (2'-5'-oligoadenylate synthetase 1)
- SSBP2 (single stranded DNA binding protein 2)
- DZIP3 (DAZ interacting zinc finger protein 3)
- HSF2BP (heat shock transcription factor 2 binding protein)
- SYTL2 (synaptotagmin like 2)
- TNFSF13B (TNF superfamily member 13b)
- GLIS1 (GLIS family zinc finger 1)
- APOL3 (apolipoprotein L3)
- CFLAR (CASP8 and FADD like apoptosis regulator)
- SAMD3 (sterile alpha motif domain containing 3)
- CSNK1A1 (casein kinase 1 alpha 1)
- MICAL2 (microtubule associated monooxygenase, calponin and LIM domain containing 2)
- SYNGR1 (synaptogyrin 1)
- LRRC20 (leucine rich repeat containing 20)
- IL1B (interleukin 1 beta)
- CAMK2D (calcium/calmodulin dependent protein kinase II delta)
- SP110 (SP110 nuclear body protein)
- RANBP9 (RAN binding protein 9)
- PELO (pelota mRNA surveillance and ribosome rescue factor)
- STK38L (serine/threonine kinase 38 like)
- TNC (tenascin C)
- NAV3 (neuron navigator 3)
- KITLG (KIT ligand)
- LAMA4 (laminin subunit alpha 4)
- IL6 (interleukin 6)
- PREX1 (phosphatidylinositol-3,4,5-trisphosphate dependent Rac exchange factor 1)
- RASA2 (RAS p21 protein activator 2)
- UBE2D3 (ubiquitin conjugating enzyme E2 D3)
- ARMC8 (armadillo repeat containing 8)
- HERC1 (HECT and RLD domain containing E3 ubiquitin protein ligase family member 1)
- ARHGAP5 (Rho GTPase activating protein 5)
- ST6GAL2 (ST6 beta-galactoside alpha-2,6-sialyltransferase 2)
- ZNF638 (zinc finger protein 638)
- NFAT5 (nuclear factor of activated T cells 5)
- TRPC4 (transient receptor potential cation channel subfamily C member 4)
- ARL2BP (ARF like GTPase 2 binding protein)
- NTN4 (netrin 4)
- ZNF146 (zinc finger protein 146)
- GYPC (glycophorin C (Gerbich blood group))
- HDAC9 (histone deacetylase 9)
- ATXN1 (ataxin 1)
- ARHGEF10 (Rho guanine nucleotide exchange factor 10)
- USP4 (ubiquitin specific peptidase 4)
- ABAT (4-aminobutyrate aminotransferase)
- NASP (nuclear autoantigenic sperm protein)
- PTHLH (parathyroid hormone like hormone)
- SLC35F2 (solute carrier family 35 member F2)
- CD3G (CD3 gamma subunit of T-cell receptor complex)
- DNM3 (dynamin 3)
- PIR (pirin)
- SPOCD1 (SPOC domain containing 1)
- LCP1 (lymphocyte cytosolic protein 1)
- KLF12 (KLF transcription factor 12)
